Set: Hyperkeratosis lenticularis perstans
Species: Homo sapiens
Database: Enrichr library DisGeNET
Set type: genes associated with a disease
Resource: https://www.disgenet.org

Genes (16):
- APOA5 (apolipoprotein A5)
- APOB (apolipoprotein B)
- APOC3 (apolipoprotein C3)
- APOE (apolipoprotein E)
- CD40 (CD40 molecule)
- CETP (cholesteryl ester transfer protein)
- CR2 (complement C3d receptor 2)
- EGFR (epidermal growth factor receptor)
- HLP (hyperkeratosis lenticularis perstans)
- LCAT (lecithin-cholesterol acyltransferase)
- LDLR (low density lipoprotein receptor)
- LPA (lipoprotein(a))
- LPL (lipoprotein lipase)
- MAPK8 (mitogen-activated protein kinase 8)
- PDLIM7 (PDZ and LIM domain 7)
- SREBF1 (sterol regulatory element binding transcription factor 1)
